ethyl caffeate
Homo sapiens, Harmonizome dataset CTD Gene-Chemical Interactions

A hydroxycinnamic acid that has formula C11H12O4. (Chemical Entities of Biological Interest Ontology, CHEBI_69656)

Link: http://ctdbase.org/detail.go?type=chem&acc=C032773
Set type: chemical
Association: gene-chemical associations by manual literature curation
Measurement: association by literature curation

Genes (13):
AKT1 KDR CDK2 RB1 ITGA3 CDH2 ERBB2 MAPK1 ITGB1 MAPK3 CDK4 FGFR1 ILK
